Organism: Arabidopsis thaliana
Source: Gene Ontology annotations
Aspect: molecular function
Evidence codes: ISS sequence or structural similarity

Genes annotated directly (1):
- SOS3 (Calcium-binding EF-hand family protein): enables, ISS PMID:9632394

GO term: calcium-dependent protein serine/threonine phosphatase activity
Catalysis of the reactions: protein serine phosphate + H2O = protein serine + phosphate; and protein threonine phosphate + H2O = protein threonine + phosphate. These reactions require the presence of calcium ions.
Identifier: GO:0004723
Synonyms: calcium-dependent protein serine/threonine phosphatase, intrinsic catalyst activity
Parent terms: is a protein serine/threonine phosphatase activity
